Compounds and their targets, DGIdb
Organism: Homo sapiens

TTA-A8: CACNA1H (TTD)
SODIUM BICARBONATE: CACNA1H (TTD); KCND3 (TTD)
SUVECALTAMIDE: CACNA1H (blocker, modulator; ChEMBL, GuideToPharmacology); CACNA1I (blocker, modulator; ChEMBL, GuideToPharmacology); CACNA1G (blocker, modulator; ChEMBL, GuideToPharmacology)
METHSUXIMIDE: CACNA1H (blocker; ChEMBL); CACNA1G (blocker; ChEMBL, TTD); CACNA1I (blocker; ChEMBL)
ABT-639: CACNA1H (blocker; ChEMBL, GuideToPharmacology, TTD); CACNA1G (blocker; GuideToPharmacology); CACNA1I (blocker; GuideToPharmacology)
EFONIDIPINE: CACNA1H (blocker; GuideToPharmacology); AR (DTC)
Z944: CACNA1H (blocker; GuideToPharmacology); CACNA1G (blocker; GuideToPharmacology); CACNA1I (blocker; GuideToPharmacology)
ML218: CACNA1I (blocker; GuideToPharmacology); CACNA1G (blocker; GuideToPharmacology); CACNA1H (blocker; GuideToPharmacology)
TTA-A2: CACNA1I (blocker; GuideToPharmacology); CACNA1G (blocker; GuideToPharmacology); CACNA1H (blocker; GuideToPharmacology)
SZ(+)-(S)-202-791: CACNA1S (activator; GuideToPharmacology); CACNA1C (activator; GuideToPharmacology)
MIROGABALIN: CACNA2D1 (TTD)
MIROGABALIN BESYLATE: CACNA2D1 (modulator; ChEMBL); CACNA2D2 (modulator; ChEMBL)
MSH-1001: CALCA (TTD)
AZIMILIDE: CALCA (TTD)
Nibentan: CALCA (TTD)
K-201: CALCA (TTD)
CLP-1004: CALCA (TTD)
UK-66914: CALCA (TTD)
RP-49356: CALCA (TTD)
YM-934: CALCA (TTD)
CIZOLIRTINE: CALCA (TTD)
BIMAKALIM: CALCA (TTD)
NS-8: CALCA (TTD)
AZD-7009: CALCA (TTD)
AVE0118: CALCA (TTD)
Iptakalim hydrochloride: CALCA (TTD)
ANDOLAST: CALCA (TTD); KCNMA1 (activator; ChEMBL)
GALCANEZUMAB: CALCA (inhibitor; ChEMBL); CALCB (inhibitor; ChEMBL); CALCRL (TTD)
Calcitonin oral: CALCR (TTD)
CM-AT: CALCR (TTD)
SMC021: CALCR (agonist; ChEMBL)
SALMON CALCITONIN: CALCR (agonist; ChEMBL, GuideToPharmacology, TEND, TTD, TdgClinicalTrial)
HUMAN CALCITONIN: CALCR (agonist; ChEMBL, GuideToPharmacology, TTD)
β-CGRP: CALCR (agonist; GuideToPharmacology)
AMYLIN: CALCR (agonist; GuideToPharmacology)
KBP-066: CALCR (agonist; GuideToPharmacology)
[125I]CT (HUMAN): CALCR (agonist; GuideToPharmacology)
ADRENOMEDULLIN 2/INTERMEDIN: CALCR (agonist; GuideToPharmacology)
ADRENOMEDULLIN: CALCR (agonist; GuideToPharmacology)
[125I]CT (SALMON): CALCR (agonist; GuideToPharmacology)
